# cellular component assembly

Organism: Homo sapiens
Source: Harmonizome dataset GO Biological Process Annotations 2025
Set type: biological process
Association: gene-biological process associations from curated gene annotations
Measurement: association by literature curation

The aggregation, arrangement and bonding together of a cellular component. (Gene Ontology, GO_0022607)

Genes (278):
ABCA3, ACD, ADD1, ADD2, AIF1, AIF1L, ANK3, ANKS4B, AP2M1, APBA1, ARL6IP1, ARMC12, AXDND1, AXIN1, BAG6, BAIAP2, BAIAP2L1, BAIAP2L2, BBLN, BECN1, BSN, C1orf146, CALD1, CALML4, CAPN3,
CAPZA1, CAPZA2, CARD10, CCDC146, CCDC40, CCDC66, CD247, CD2AP, CD3E, CD40, CD74, CDC42, CDHR2, CDHR5, CEP290, CFAP206, CFAP46, CFAP53, CFAP58, CFAP74, CFAP91, CHCHD10, CLDN14, CLDN19, CLDN3,
CNKSR3, CORO1B, CREBBP, CSNK2B, CYFIP2, DARS1, DDX18, DET1, DHX9, DMD, DMTN, DNAAF1, DNAJB12, DNAJB13, DNAJB14, DPYSL3, DRC4, DVL1, ELOB, EPPK1, EPS8, ERLN, ESPN, ESPNL, EZR,
FAM107A, FANCA, FANCC, FASN, FGA, FGB, FGG, FOXJ1, FSCN1, FSCN2, FSCN3, FZD1, GAS6, GEMIN5, GK2, GORASP2, GPM6B, GRHL2, GSN, HACD1, HAS2, HAS3, HES5, HFE, HOATZ,
HORMAD1, HSF1, HYDIN, IFT56, IKBKG, IL1RAP, IL2RB, IRGM, JCHAIN, JHY, KIFAP3, KLC3, KMT2A, KNTC1, KPNA3, KRT14, LAMC1, LIMA1, LIMD2, LIN7A, LLGL1, LOC102724023, LPXN, LRGUK, MAPRE2,
MATN1, MDM2, MDM4, MICAL1, MITF, MTSS2, MYO1B, MYO7B, MYO9A, NAPG, NCAPG, NCKAP1, NCKAP1L, NCOA3, NDUFAF1, NEDD9, NEFH, NEMF, NHERF1, NHERF2, NIFK, NLGN1, NLGN2, NLGN3, NLGN4X,
NLGN4Y, OCLN, OPHN1, OTX2, P3H4, PALS2, PARD3, PARD6B, PARVB, PARVG, PAWR, PCLO, PDCD10, PDE4DIP, PDGFA, PEX14, PFN4, PICALM, PIERCE1, PIERCE2, PKP1, PKP2, PLS1, PLS3, PML,
POT1, PPARGC1A, PPID, PPIH, PPP2R1A, PROC, PTK2B, PTPRD, QRICH2, QSOX1, RANBP9, RBPMS, REPS2, RHOA, RHOD, RIMS1, RNASE1, RP1L1, RSPH1, RSPH4A, RSPH6A, RSPH9, RTN1, RTN2, RTN3,
RTN4, SCIN, SH3BP1, SHANK1, SHOC1, SHROOM1, SHROOM2, SLC25A46, SLC2A1, SLC7A9, SNX9, SOX9, SPACA9, SPAG16, SPAG17, SPEF1, SPTBN1, STAG3, STK25, STK33, STK36, STX7, SYCE1, SYCE2, SYCE3,
SYCP1, SYCP2, TANK, TAPBP, TARP, TBC1D21, TCAP, TEAD1, TEAD2, TEX11, TEX12, TEX15, TFAP4, TGFB1, THSD4, TIAM1, TINF2, TLCD1, TLCD2, TOGARAM1, TOX4, TP53, TRAF1, TRIP13, TSPAN4,
TTLL3, TTLL8, TUBGCP2, TUBGCP4, USH1C, VAMP2, VAMP3, VCPIP1, VDAC3, VIL1, VMP1, VPS13B, WAS, WASF1, WASF3, WASL, WDR19, WIPF1, WNT3A, WNT5A, WNT7A, YAP1, YTHDF1, YTHDF2, YTHDF3,
YWHAZ, ZFYVE27, ZW10

Link: http://amigo.geneontology.org/amigo/term/GO:0022607
